Betacoronavirus England 1 ORF1b protein (gene: orf1ab)
Homo sapiens, Enrichr library Virus-Host PPI P-HIPSTer 2020

Set type: human proteins that interact, or are predicted to interact, with a virus or viral protein
Resource: http://phipster.org/

Genes (81):
HSPA5, EGFR, YWHAB, APP, YWHAH, MACF1, YWHAZ, PCNA, SPTBN5, RAD23B, EZR, PSMD4, PLEC, RHOA, ARHGEF4, RBL2, GRB2, CUL1, PFAS, UBD, HSPA4, RB1, ITGA4, ESR1, UBB,
MSN, MYH9, BAG3, TERF2, PKM, FASLG, SFN, ISG15, PAICS, TRIM28, CALM1, VCP, FGB, ATM, HGS, VARS1, RBL1, HSPA8, YWHAG, SUMO1, VCAM1, ING5, SUMO2, FN1, UBC,
BRCA1, PXN, CTNNB1, STAT1, PSMD1, YWHAE, SPTBN1, UBA52, ATXN3, USP5, B2M, SQSTM1, CD8A, ARRB2, NPM1, TP53, NDUFA9, TERF1, SPTA1, EPS15, CBX5, STAT3, EP300, TRIB3, SRC,
BCAR1, SRPK2, MLH1, SPTAN1, YWHAQ, UIMC1
